Organism: Homo sapiens
Source: ChEA3 tissue library, ovary
Content: genes co-expressed with the factor in samples of this tissue

Co-expressed genes (300):
DYNAP, CWH43, MLIP, SPATA7, PRAMEF2, SERPINE3, CT45A11P, ZNF311, OR1I1, ECPAS, BRWD1, AGBL2, AC011242.5, SLC13A1, FMO2, DSG4, CUZD1, ZNF728, ZNF676, NAA16, DSC1, ZNF711, OR14A2, C1orf146, ZNF385D,
PKD1L1, BMS1P8, NEXMIF, ROBO2, KIR2DL1, ANKAR, ERVFRD-1, AK6P2, OR2AT4, OR52N3P, TRGC2, LRRIQ1, DEFA10P, AC005255.6, ITK, RMDN2, EYS, SPATA3, GZMA, ACE3P, GRIN3A, EGFLAM, BBX, DCX, PHKB,
KLHL2, DPY19L1P2, ATP13A4, FSBP, ULK4, SAYSD1, ZFP3, NWD2, DENND4A, PDZRN4, TTC23L, RP11-175P13.3, GOLGA8N, FBXW10, OR13G1, IL17A, FSCB, CNTRL, GAPT, LRRC37A11P, MSANTD2, VN1R1, RP11-277I20.3, RP11-611L7.2, DDX59,
MRPS31P5, ERCC6L2, CTB-167G5.6, CLEC12A, RP11-656G20.1, ARMC2, CCR5, RP11-261C10.8, AC112198.1, CLCA4, AC074141.1, PPP1R14BP2, PDS5B, ALOX12P1, PTPRO, ROPN1, SORCS3, SDR9C7, KLRB1, ZNF479, GPR79P, DNM3, OR51G2, UTY, OR7E2P,
RP11-166N6.1, SYCP2, LMX1A, AC069063.2, PKD2L1, OR10AB1P, IGKV1OR10-1, MRPS10P1, RP11-360D2.1, RRH, RP11-652G5.1, GJE1, CCDC170, CCDC144A, PHTF1, RAC1P6, FOXR2, MRPL48P1, TERB1, CTD-2057J6.2, RP4-801G22.2, CEACAM20, RP11-632K20.7, WEE2, HTR1E,
DYNC2LI1, ANKRD30BP2, CASP5, PIP5K1B, GAL3ST2, AC009274.6, ZSCAN12, OR1L6, DCSTAMP, DSTNP4, BPIFA3, GOT1L1, CNOT7P2, CEP57L1, ANKRD20A7P, ZNF679, RPL23AP93, RP11-206P5.1, ANKRD36, SHOC1, PZP2P, IGBP1P3, AC108868.3, ZNF140, OR2J1,
OR1D2, TRIM43CP, RP5-828K20.1, CHIA, FRMPD1, RP11-635O16.1, RFT1, CNOT6L, OR52M1, MTND5P8, SMCHD1, RP11-439M15.1, PRAMEF35P, CTNNA3, LGALS13, FCRL6, RETNLB, NAT8B, FSAF1, PLD1, OR6P1, CNTN6, OR5H7P, CYP2AC1P, BMX,
KRT18P57, SPRR4, TBC1D19, TNPO1P3, DEFB110, C1orf94, PARG, CDKL3, ZNF734P, SUGT1P2, OR1D5, CELA3B, OR4X2, OR5BS1, RP11-213G2.1, ENAM, OR1Q1, SYN3, ZIM3, PPFIA2, PEX5L, OR6B1, OR52E5, LIPJ, TENT5D,
PSKH2, NOC2LP2, RP11-119D9.4, BPIFB6, SMG1, OR4G2P, SPATA16, OR1L8, HSDL2, NOX3, ZNF658B, OR51B6, RSPO2, OR1M1, UBTFL7, RP11-795A2.2, ENO1P3, OR56B4, TRHR, KPLCE, KCNK18, AC004980.8, KLHL2P1, SLC10A6, CSMD3,
ECT2L, PRPS1L1, SMR3B, ODF1, OR6Y1, CIMIP6, PALM2AKAP2, OR4F28P, KIR3DL3, CD200R1, SMG1P3, AWAT1, OR2J3, OR56B2, OR51K1P, OR4K15, ZNF544, GSTA7P, GRXCR2, KIR2DS3, KIF4B, KLRC2, BMS1P3, GPX5, MAS1L,
RP11-652G5.2, OCM, RP11-96L14.7, IGBP1P5, FNDC7, GJD4, OR56B1, MYOZ2, WASHC2C, ZNG1B, SPATA22, OR1E2, CCDC196, SLC15A5, SLC45A2, SEMG2, OR4K2, DEFB118, ELSPBP1, VN2R1P, OR2L5, OTOL1, KLRF2, OR5H3P, H3P16,
UOX, SSX11P, OR4M1, OCM2, OR7A5, CAPN11, PGLYRP4, MROH2B, KIR2DP1, CABS1, DEFB116, COL6A4P2, NLGN1, SPINT4, LRRC70, OR4F8P, CLCA3P, SPO11, BTG4, UNC5D, AL356053.1, ZNF733P, RP11-137P24.5, TAAR1, ACCSL

Transcription factor: ZNF501 (zinc finger protein 501)
